Organism: Sus scrofa
Source: Gene Ontology annotations
Aspect: molecular function
Evidence codes: IBA biological aspect of ancestor; IEA electronic annotation

Genes annotated directly (2):
- DDRGK1 (DDRGK domain containing 1): enables, IBA; IEA
- PARP9 (poly(ADP-ribose) polymerase family member 9): enables, IBA; IEA

Genes annotated directly: enables, IEA (12):
VCP, USP13, TLR3, DTX3L, STAM, STAT2, LOC102165807, TRIP4, PRR7, JUN, UBE2C, PTPRN

Genes annotated directly: enables, IBA (6):
A0A8W4FR58 LOC100737265 SUMO1 SUMO2 SUMO3 SUMO4

Further genes annotated to more specific terms (185):
A0A4X1VC33 A0A5G2RAW8 ACTG1 ACVR1B AICDA AMBRA1 ANKRA2 APC ARIH1 ARRB1 ARRB2 ARRDC1 ATXN3 AUP1 AXIN1 AXIN2 BAG1 BAG2 BAG4 BAG6 BECN1 BOK BRCA1 CACUL1 CACYBP
CALR CAMLG CASC3 CASP10 CBS CCDC50 CD40 CDKN1A CHEK2 CKB CLU CRK CUL1 CUL2 CUL3 CUL4A CUL4B CUL5 CUL9 CXCR4 DAXX DET1 DIO2 DNAJA1 DTX1
EGR2 ERBB3 ERLIN2 FAF2 FANCL FATE1 FBXW7 FGD4 FOXO1 FZD6 FZD8 GABARAPL2 GLMN GPI GPR37 HAPSTR1 HAPSTR2 HDAC6 HERC2 HIF1A HLTF HM13 HSPA5 HSPA8 HSPA9
HSPD1 IKBKE JAK1 KCNH2 KCNQ1 KDM4A KDSR LAPTM5 LIMK1 LOC100622718 LRPPRC MAP1LC3C MC1R MC4R MDM2 ME3 MFHAS1 MFN2 MID1 MUL1 MYOD1 NAE1 NEDD8 NEK6 NFE2L2
NFKBIA NGFR NKD2 NLK PACRG PATZ1 PDLIM2 PER1 PIAS1 PIAS2 PIAS4 PINK1 PML POU5F1 PPARGC1A PRDX6 PRKAR1A PRKAR2A PRKAR2B PSMD1 RALA RALB RB1 RBX1 RELA
RIGI RIPK1 RNF20 RNF31 RNF34 RNF40 RNF8 RPL23 RRAGA RTN4 SCAMP3 SHPRH SKI SLC25A5 SLC67A1 SLF1 SLF2 SMAD2 SMAD5 SMAD6 SMAD7 SMC6 SMG5 SNX9 SPART
SPOP SPOPL SQSTM1 STING1 STUB1 TCP1 TGFBR1 TMBIM6 TNFRSF1B TPI1 TRAF1 TRAF2 TRAF4 TRAF5 TRIB1 TRIB2 TRIM28 TUBB TXNIP UBE2A UBE2J1 UBE2K UBE2T UBE2W UBOX5
UCHL1 USP2 USP25 VCL WBP1L WFS1 WRAP53 XRCC5 YOD1 YWHAZ

GO term: ubiquitin-like protein ligase binding
Binding to a ubiquitin-like protein ligase, such as ubiquitin-ligase.
Identifier: GO:0044389
Synonyms: E3 protein ligase binding; small conjugating protein ligase binding
Parent terms: is a enzyme binding
Child terms with annotated genes: ubiquitin protein ligase binding (190)
